growth auxotrophic for asparagine
Schizosaccharomyces pombe, PomBase single-locus phenotype annotations

Auxotrophy in which a cell is unable to synthesize asparagine, and therefore requires asparagine in the medium for vegetative cell growth.

Identifier: FYPO:0000036
Synonyms: asparagine auxotrophy; growth auxotrophic for asparagine during vegetative growth
Parent terms: is a auxotrophy

Genes whose perturbation gives this phenotype (1):
- asn1 (asparagine synthetase): asn1-1 (partial_amino_acid_deletion, cell growth assay) PMID:17622533
